mammary gland epithelial cell differentiation
Homo sapiens, Gene Ontology annotations

The process in which a relatively unspecialized epithelial cell becomes a more specialized epithelial cell of the mammary gland.

Identifier: GO:0060644
Parent terms: is a epithelial cell differentiation; part of mammary gland epithelium development
Child terms with annotated genes: epithelial cell differentiation involved in mammary gland alveolus development (2)
Aspect: biological process
Evidence codes: IDA direct assay; IEA electronic annotation; IMP mutant phenotype; ISS sequence or structural similarity; TAS traceable author statement

Genes annotated directly (7):
- AKT1 (AKT serine/threonine kinase 1): involved in, TAS PMID:21432781
- AKT2 (AKT serine/threonine kinase 2): involved in, TAS PMID:21432781
- ERBB4 (erb-b2 receptor tyrosine kinase 4): involved in, ISS; IEA
- IRF6 (interferon regulatory factor 6): involved in, ISS; IEA
- LATS1 (large tumor suppressor kinase 1): involved in, IMP PMID:28068668
- LBH (LBH regulator of Wnt signaling pathway): involved in, IEA
- ZNF703 (zinc finger protein 703): involved in, IDA PMID:21337521

Further genes annotated to more specific terms (2):
- FOXB1 (forkhead box B1)
- ID2 (inhibitor of DNA binding 2)
